Organism: Rattus norvegicus
Source: miEAA, miRBase Cluster precursor

microRNAs (2):
rno-mir-15b, rno-mir-16

microRNA set: chr2 165605923 165606166
